# CUT catabolic process

Organism: Danio rerio
Source: Gene Ontology annotations
Aspect: biological process
Evidence codes: IBA biological aspect of ancestor; IEA electronic annotation

The chemical reactions and pathways resulting in the breakdown of cryptic unstable transcripts (CUTs).

Genes annotated directly (2):
- exosc2 (exosome component 2): involved in, IBA
- dis3 (DIS3 exosome endoribonuclease and 3'-5' exoribonuclease): involved in, IEA

Further genes annotated to more specific terms (2):
zcchc7, exosc10

Identifier: GO:0071034
Synonyms: cryptic unstable transcript catabolic process
Parent terms: is a RNA catabolic process
Child terms with annotated genes: nuclear polyadenylation-dependent CUT catabolic process (2)
